TBX18 (Homo sapiens): relations recorded in curated interaction databases

TBX18 interacts with ARC (IntAct/BioGRID) [PMID 32296183]; KRTAP8-1 (IntAct/BioGRID) [PMID 32296183]; PAPSS2 (BioGRID) [PMID 33961781]; PLEKHG4 (IntAct/BioGRID) [PMID 32296183]; TBX20 (BioGRID) [PMID 33961781]; TRAF1 (IntAct/BioGRID) [PMID 32296183].
TBX18 is in a complex with TBX20 (CORUM) [PMID 24024827].